peptide-methionine (R)-S-oxide reductase activity
Caenorhabditis elegans, Gene Ontology annotations

Catalysis of the reaction: L-methionyl-[protein] + [thioredoxin]-disulfide + H2O = L-methionyl-(R)-S-oxide-[protein] + [thioredoxin]-dithiol.

Identifier: GO:0033743
Synonyms: protein-methionine-R-oxide reductase activity
Parent terms: is a oxidoreductase activity, acting on a sulfur group of donors, disulfide as acceptor; is a catalytic activity, acting on a protein
Aspect: molecular function
Evidence codes: IBA biological aspect of ancestor; IEA electronic annotation; ISS sequence or structural similarity

Genes annotated directly (1):
- F44E2.6 (Peptide-methionine (R)-S-oxide reductase;putative methionine-R-sulfoxide reductase B): enables, IEA; ISS; IBA
